Organism: Homo sapiens
Source: miEAA, NPInter mature

microRNAs (9):
hsa-miR-3184-3p hsa-miR-323a-3p hsa-miR-335-3p hsa-miR-423-5p hsa-miR-486-3p hsa-miR-490-3p hsa-miR-493-5p hsa-miR-613 hsa-miR-6835-3p

microRNA set: NONHSAG030923
